ranitidine
Homo sapiens, DSigDB

Evidence: PubChem bioassay activity

Targets (1):
- EHMT2 (euchromatic histone lysine methyltransferase 2): Potency 11.2202 uM
